Organism: Homo sapiens
Source: Harmonizome dataset GO Biological Process Annotations 2015
Set type: biological process

Genes (40):
GIPR, SLC2A2, SOX9, NKX2-2, PDX1, ONECUT3, IAPP, NEUROD1, AKT1, HNF4A, ONECUT1, NKX6-1, MNX1, EIF2AK3, IL6R, RFX8, FOXA2, NR5A2, PDE3B, HNF4G, PKLR, FOXO1, FOXA3, HES1, GIP,
PTF1A, HNF1B, NKX6-2, NEUROG3, BAK1, ANXA1, IL6, RFX6, INS, ONECUT2, GCK, INSM1, PAX4, SOX4, RFX3

Gene set: endocrine pancreas development
The process whose specific outcome is the progression of the endocrine pancreas over time, from its formation to the mature structure. The endocrine pancreas is made up of islet cells that produce insulin, glucagon and somatostatin. (Gene Ontology, GO_0031018)
Link: http://amigo.geneontology.org/amigo/term/GO:0031018
